Organism: Homo sapiens
Source: Harmonizome dataset GeneSigDB Published Gene Signatures
Set type: PubMedID
Association: gene-PubMedID associations by PubMedID of publication reporting gene signature
Measurement: association by data aggregation

Genes (9):
IGFBP3, GAPDH, PKP1, PPIA, ODC1, PCNA, FKBP4, AR, FKBP5

Gene list: 19654297-SuppTable2
Study: PMID:19654297
Link: http://genesigdb.org/genesigdb/signaturedetail.jsp?signatureId=19654297-SuppTable2
